Gene list: PMC7893038-41598 2021 83450 MOESM3 ESM.xlsx-DBP Traj AMR-GENE DBP
Species: Homo sapiens
Database: Enrichr library Rummagene transcription factors
Study: PMC7893038
Set type: gene sets mined from supplementary tables of open-access papers
Resource: https://rummagene.com/

Genes (31):
- ACVR1C (activin A receptor type 1C)
- CNTN3 (contactin 3)
- CTAGE1 (cutaneous T cell lymphoma-associated antigen 1)
- CTAGE15 (CTAGE family member 15)
- CTAGE4 (CTAGE family member 4)
- CTAGE6 (CTAGE family member 6)
- CTAGE8 (CTAGE family member 8)
- CTAGE9 (CTAGE family member 9)
- DLG1 (discs large MAGUK scaffold protein 1)
- FAM162A (family with sequence similarity 162 member A)
- FOXK1 (forkhead box K1)
- HIVEP3 (HIVEP zinc finger 3)
- INSR (insulin receptor)
- LEF1 (lymphoid enhancer binding factor 1)
- LRCH1 (leucine rich repeats and calponin homology domain containing 1)
- LRP1 (LDL receptor related protein 1)
- MIA2 (MIA SH3 domain ER export factor 2)
- MMP14 (matrix metallopeptidase 14)
- NAB1 (NGFI-A binding protein 1)
- NT5C2 (5'-nucleotidase, cytosolic II)
- PDGFC (platelet derived growth factor C)
- PRDM6 (PR/SET domain 6)
- SLC30A5 (solute carrier family 30 member 5)
- SORCS3 (sortilin related VPS10 domain containing receptor 3)
- TGFB2 (transforming growth factor beta 2)
- TRIM59 (tripartite motif containing 59)
- ZNF107 (zinc finger protein 107)
- ZNF208 (zinc finger protein 208)
- ZNF729 (zinc finger protein 729)
- ZNF91 (zinc finger protein 91)
- ZNF99 (zinc finger protein 99)
